growth auxotrophic for sulfite
Schizosaccharomyces pombe, PomBase single-locus phenotype annotations

Auxotrophy in which a cell requires sulfite in the medium for vegetative cell growth.

Identifier: FYPO:0000042
Synonyms: growth auxotrophic for sulfite during vegetative growth; growth auxotrophic for sulphite; sulfite auxotrophy
Parent terms: is a auxotrophy

Genes whose perturbation gives this phenotype (1):
- tol1 (3'(2'),5'-bisphosphate nucleotidase/inositol-1,4-bisphosphate 1-phosphatase): tol1delta (deletion, cell growth assay) PMID:10850973
